microRNA set: branched-chain amino acid catabolic process (GO:0009083)
Species: Mus musculus
Database: miEAA, GO Annotations indirect mature

microRNAs (16):
mmu-miR-122-5p, mmu-miR-124-3p, mmu-miR-125a-3p, mmu-miR-1896, mmu-miR-1936, mmu-miR-3064-5p, mmu-miR-3085-3p, mmu-miR-3087-3p, mmu-miR-3113-5p, mmu-miR-3470b, mmu-miR-3471, mmu-miR-425-5p, mmu-miR-484, mmu-miR-5123, mmu-miR-712-5p, mmu-miR-9-5p
